Organism: Canis lupus familiaris
Source: Gene Ontology annotations
Aspect: biological process
Evidence codes: IEA electronic annotation

Genes annotated directly: involved in, IEA (4):
- PRKAA1 (protein kinase AMP-activated catalytic subunit alpha 1)
- MEN1 (menin 1)
- FANCD2 (FA complementation group D2)
- DCUN1D3 (defective in cullin neddylation 1 domain containing 3)

Further genes annotated to more specific terms (10):
- ATM (ATM serine/threonine kinase)
- ATR (ATR serine/threonine kinase)
- EGR1 (early growth response 1)
- HRAS (HRas proto-oncogene, GTPase)
- MAP3K20 (mitogen-activated protein kinase kinase kinase 20)
- TMEM109 (transmembrane protein 109)
- WRN (WRN RecQ like helicase)
- XRCC5 (X-ray repair cross complementing 5)
- XRCC6 (X-ray repair cross complementing 6)
- YAP1 (Yes1 associated transcriptional regulator)

GO term: response to gamma radiation
Any process that results in a change in state or activity of a cell or an organism (in terms of movement, secretion, enzyme production, gene expression, etc.) as a result of a gamma radiation stimulus. Gamma radiation is a form of electromagnetic radiation (EMR) or light emission of a specific frequency produced from sub-atomic particle interaction, such as electron-positron annihilation and radioactive decay. Gamma rays are generally characterized as EMR having the highest frequency and energy, and also the shortest wavelength, within the electromagnetic radiation spectrum.
Identifier: GO:0010332
Parent terms: is a response to ionizing radiation
Child terms with annotated genes: cellular response to gamma radiation (10)
